Kinase: MAPK13 (mitogen-activated protein kinase 13)
Species: Homo sapiens
Database: KEA3, PhosphoSitePlus 2021 library
Content: substrates from PhosphoSitePlus

Substrates (6):
STMN1, CCND3, SQSTM1, HSF1, MAPT, EEF2K
